# brain glioma

Organism: Saccharomyces cerevisiae S288C
Source: Alliance of Genome Resources disease annotations
Evidence codes: IEA electronic annotation

A brain cancer that has material basis in glial cells.

Associated genes (7):
- FKH1 (forkhead family transcription factor FKH1): marker via orthology, IEA based on FOXA1 (Hsa)
- HHT1 (histone H3): implicated via orthology, IEA based on H3-3A (Hsa)
- HHT2 (histone H3): implicated via orthology, IEA based on H3-3A (Hsa)
- RAD57 (putative DNA-dependent ATPase RAD57): implicated via orthology, IEA based on XRCC3 (Hsa)
- TDH1 (glyceraldehyde-3-phosphate dehydrogenase (phosphorylating) TDH1): marker via orthology, IEA based on Gapdh (Rno)
- TDH2 (glyceraldehyde-3-phosphate dehydrogenase (phosphorylating) TDH2): marker via orthology, IEA based on Gapdh (Rno)
- TDH3 (glyceraldehyde-3-phosphate dehydrogenase (phosphorylating) TDH3): marker via orthology, IEA based on Gapdh (Rno)

Further genes annotated to more specific terms (5):
EFT1, EFT2, IRA1, IRA2, PKC1

Identifier: DOID:0060108
Synonyms: Familial Glioma of Brain
Parent terms: is a brain cancer; is a high grade glioma
Child terms with annotated genes: brain glioblastoma multiforme (2); chordoid glioma (1); optic nerve glioma (2)
